Organism: Drosophila melanogaster
Source: FlyEnrichr library GO Biological Process GeneRIF Predicted zscore
Set type: genes predicted for the term from their co-expression with genes already linked to it

Genes (47):
aop, kuz, Dg, drk, vimar, Cdc42, fs(1)Yb, unc-5, loco, ena, sd, pigs, Dark, scf, Swip-1, Cul4, egr, ush, cpb, Pak3, MAPk-Ak2, Src42A, babo, AGO2, Hipk,
Exo84, zfh1, spi, Pi3K92E, CycY, mst, Sara, scra, Map205, Git, robo1, Arf1, step, Madm, Pat1, Ge-1, mld, Strica, RhoGAP18B, Dp1, l(2)gd1, Vang

Set: digestive tract mesoderm development (GO:0007502)
